rno-miR-487b-5p
Rattus norvegicus, miRDB v6.0

Method: targets predicted by MirTarget, scored from 50 to 100; a score above 80 is most likely real

Predicted targets, score 80 to 90 (25):
Abhd6, Actbl2, Ca13, Cald1, Cdc42ep3, Cdk8, Ckap2, Cnr1, Desi1, Dnm2, Gng12, Lilrb2, Limd1, Lrrtm3, Ltbr, Mex3c, Nob1, Phlpp1, Rfx7, Rnf125, Rsbn1, Slc25a4, Taf5, Tmem129, Usp42

Predicted targets, score 90 to 100 (8):
Pax8, Nell1, Aox2, Efhc2, Reep6, Fat4, Sirt2, Efnb1
